Organism: Homo sapiens
Source: DisGeNET, all sources
Class: Disease or Syndrome

Score 0.3 or more (1):
NR0B1

Score 0.1 to 0.3 (2):
COL2A1 TNF

Score below 0.1, mostly text-mined (156):
NR5A1, IL6, IL10, IL1B, MPO, IL17A, PTGS2, GABPA, HLA-A, IFNG, NFE2L2, CCL2, PLCE1, BCL2, CASP3, CBFA2T3, CTNNB1, CYP11A1, CBLIF, CXCL1, HLA-DRB1, MPZ, MT-CO2, PLAU, PMP22,
RELA, S100A9, SYT1, TAP1, TLR2, GORASP1, WNK1, NLRP3, RBM45, OCLN, MTCO2P12, AKT1, AKR1B1, AMH, ARG1, BMAL1, BCL3, KLF5, TSPO, C3, CALCA, CASP1, CAT, RUNX2, RUNX1,
ENTPD1, CD68, CDH1, CHRM3, CMA1, CLDN4, CLDN3, CRH, CRHR1, CUX1, CYBB, CYP11B1, CYP11B2, DECR1, NQO1, EGFR, ESR1, ESRRB, PTK2B, FCGR3A, FLNB, NR5A2, GAS6, GPR4, GPX2,
HGF, HLA-B, NR4A1, HP, IL1RN, IL12B, IL18, IDO1, ITGA1, MC2R, MEFV, MICB, MMP3, MMP9, MMP10, MT1A, MUC2, NFKBIA, NTRK1, PBX1, ABCB1, PLCB4, POMC, MAPK3, MAPK8,
PTPN11, S100A8, S100A12, SAT1, CCL11, SLC3A2, SLC22A4, HLTF, SOX9, STAR, STAT3, TAP2, TJP1, TLR4, TPSAB1, UCP2, VDR, VEGFA, SLC7A5, USO1, SOCS1, NR1I2, CLDN2, SCAF11, TNFSF15,
TLR6, CITED2, NXF1, IVNS1ABP, IGF2BP1, HPSE, FGL2, RIPK3, DUSP10, LPIN1, SIRT1, ZNF281, SEC14L2, NOX1, PILRA, NOX4, ANGPTL4, IL23A, MYDGF, MRTFA, TPSB2, IL25, TRPM8, ZBP1, HM13,
EGLN2, IL17F, IMMP1L, MIR146B, RAB4B-EGLN2, LINC02210-CRHR1

Disease: DOSAGE-SENSITIVE SEX REVERSAL
UMLS: C1848296
